Organism: Mus musculus
Source: Enrichr library CellMarker 2024
Set type: marker genes of a cell type
Resource: http://bio-bigdata.hrbmu.edu.cn/CellMarker/

Genes (191):
Abcg1, Abi3bp, Adamtsl3, Adamtsl5, Adcyap1r1, Add3, ADH1A, Ahnak, Akap13, Alpl, Ampd3, Ank2, Aox1, Apod, Apoe, Arap1, Arhgap44, Arhgdib, Arid4a, Arl8b, Armh4, Arrb1, Atp1a2, Bace1, Bace2,
Bgn, C2, C7, Cav1, Cav2, Ccbe1, Ccdc152, Cd302, Cd9, Cdc42bpa, Cdh13, Cfh, Cgnl1, Chd8, Chrdl1, Clec11a, Cltb, Clu, Cntn1, Coxfa4l2, Cp, Cpe, Cpxm2, Cpz, Crispld2,
Cryab, Cst3, Ctsl, Cttnbp2, Cxcl12, Cxcl16, Cygb, Dapk1, Dcn, Deptor, Dkk3, Dock9, Dtx4, Ecm1, Ecm2, Egflam, Emp2, Enpp5, Entpd2, Epha3, Ephb2, Fam50a, Fbln1, Fbxo11, Fgd5,
Fgf7, Fgl2, Fmo2, Fnbp1, Fth1, Fuca1, G0s2, Gabra3, Galnt14, Garre1, Gas6, Gcc1, Gdf10, Ghr, Gli1, Gm2a, Gpc3, Gpnmb, Grem2, Gsn, Hhip, Icosl, Ifitm1, Igf1, Igfbp7,
Igsf3, Ikbip, Il6st, Inmt, Itgbl1, Itpr1, Kcnt2, Kctd12, Mpp1, Kitl, Lamb2, Lgals8, Litaf, Lmo7, Lrrc58, Ltbp4, Lum, Mamdc2, Med16, Meox2, Hgf, Mgp, Mn1, Ndrg2, Ndufb6,
Nell1, Nfib, Nmb, Nr1d1, Nr2f2, Ntn1, Nucb2, Oat, Olfml1, Olfml2b, Olfml3, Oser1, Pard3b, Pde5a, Pdgfrl, Pid1, Pltp, Pmm1, Podn, Prickle1, Prnp, Psmd2, Ptch2, Rab34, Ralgps2,
Rce1, Rspo1, S100b, Scarf2, Selenop, Sema3d, Serpinf1, Serping1, Sgcb, Slc41a1, Slc48a1, Slco2b1, Smoc2, Sms, Smtn, Sord, Spock2, Stard13, Steap4, Susd2, Svep1, Tent5c, Tgfb3, Tgfbi, Timp1,
Tmem204, Tmod3, Tmtc1, Tnfsf13b, Tpbgl, Tpp1, Tspan11, Tspan18, Ubl3, Usp22, Vit, Vps53, Wfdc1, Wnt5a, Zmpste24, Znrf3

Gene set: Schwalie Et al.Nature.P3 Adipose Tissue Mouse
